Organism: Rattus norvegicus
Source: Rat Genome Database disease ontology annotations
Evidence codes: ISO sequence orthology

Genes annotated directly (1):
- Coq6 (coenzyme Q6 monooxygenase): ISO from OMIM; ISO from ClinVar PMID:25741868

Disease: primary coenzyme Q10 deficiency 6
A primary coenzyme Q10 deficiency that has material basis in an autosomal recessive mutation of the COQ6 gene on chromosome 14q24.3.
Identifier: DOID:0070243
Synonyms: COQ10D6; COQ6-RELATED CONDITION; familial steroid-resistant nephrotic syndrome with sensorineural deafness
Parent terms: is a coenzyme Q10 deficiency disease
